Gene list: negative regulation of centrosome duplication (GO:0010826)
Species: Caenorhabditis elegans
Database: WormEnrichr library Coexpression Predicted GO Biological Process 2018
Set type: genes predicted for the term from their co-expression with genes already linked to it

Genes (104):
him-10, ergo-1, cyk-4, paa-1, lmn-1, tlk-1, rsp-2, bub-3, prps-1, mrg-1, efl-1, rnr-2, asd-1, mlh-1, ubq-1, pqe-1, dpff-1, pcn-1, alg-2, cdk-1, rnp-5, tba-1, pup-2, nasp-2, wdr-5.1,
ensa-1, rpa-1, mis-12, arf-5, tlf-1, ulp-2, ccr-4, mcm-7, prp-19, srdf-2.1, let-92, set-1, hsr-9, ifet-1, spt-16, lin-65, flh-1, row-1, gpaa-1, par-2, hel-1, rpa-2, rbx-1, fzy-1, zyg-12,
hda-1, rad-23, zen-4, dsh-2, samp-1, rnr-1, lin-9, act-2, ddi-1, lin-53, dlc-1, ari-1.3, orc-5, prmt-9, patr-1, cyb-1, meg-3, F19B6.1, unc-37, mei-1, cyb-3, mcm-4, ddx-17, ced-9, hcf-1,
npp-19, lex-1, T19H12.2, meg-2, lrr-1, dcn-1, ani-1, bath-42, ubc-7, tam-1, xpo-1, dcap-1, ran-1, gld-3, gmpr-1, imb-2, mex-5, tsp-12, nrde-3, tba-2, cdl-1, mex-1, plk-1, zipt-2.4, mcm-10,
ccch-5, lin-54, wee-1.3, ung-1
